Organism: Rattus norvegicus
Source: Rat Genome Database disease ontology annotations
Evidence codes: ISO sequence orthology; ISS sequence or structural similarity

Genes annotated directly (1):
- Grid2 (glutamate ionotropic receptor delta type subunit 2): ISO from OMIM; ISO from ClinVar PMID:23611888; ISS from MouseDO

Disease: autosomal recessive spinocerebellar ataxia 18
An autosomal recessive cerebellar ataxia that is characterized by delayed psychomotor development, severely impaired gait due to cerebellar ataxia, ocular movement abnormalities, and intellectual disability and that has material basis in homozygous mutation in the GRID2 gene on chromosome 4q22.
Identifier: DOID:0080042
Synonyms: SCAR18
Parent terms: is a autosomal recessive cerebellar ataxia
